Organism: Homo sapiens
Source: DSigDB
Evidence: PubChem bioassay activity

Targets (5):
- CYP3A4 (cytochrome P450 family 3 subfamily A member 4): Potency 7.9433 uM
- DRD3 (dopamine receptor D3)
- IDH1 (isocitrate dehydrogenase (NADP(+)) 1): Potency 5.1735 uM
- SLC5A7 (solute carrier family 5 member 7)
- TDP1 (tyrosyl-DNA phosphodiesterase 1): Potency 12.9953 uM; Potency 16.7889 uM; Potency 20.5962 uM

Compound: AZELASTINE HYDROCHLORIDE
